Organism: Homo sapiens
Source: Harmonizome dataset COMPARTMENTS Text-mining Protein Localization Evidence Scores 2025
Set type: cellular component
Association: protein-cellular component associations from automated text-mining of biomedical literature
Measurement: association by text-mining

Genes (140):
GJD2 ARR3 GRM6 CACNA1F NXNL1 RHOD SLC17A7 GPR179 DDI2 LRRC4 GJD3 NR2E3 CTBP2 OPN4 PRPH2 LRIT1 STX3 KCNIP3 NTF4 CALB1 FRMPD2 NEUROD2 SV2B DSCAM RCVRN
POU4F2 VSX2 SP8 EPB41L2 KIT GJA8 UTS2B CALB2 EGFLAM SCGN PDE6B LRIT3 GPR65 GJA4 CHEK2 CBX8 PRKCG HCN1 PRDM12 PLCB4 GJB2 RGL4 HCN4 LLGL1 CCKAR
GRK1 RBPMS PLXNA4 PRKACG NRL PRKCA PRKACB TRPM1 TRIM47 CPLX3 FNDC1 PRKCB EFHD1 CABP4 PXDNL PXDN SEMA6A DSCAML1 ELFN1 NYX SYT2 CRX CACNA2D4 RNF7 SLC17A8
SLC32A1 SEMA3A POU4F1 SLC25A40 NEUROD1 MYOM2 UNC5A GRK7 SLC24A1 RDH10 BDNF CRHBP HBEGF SNCA GNAT2 CCL28 OPN1SW ANO2 CNGA3 SLC24A4 SLC18A3 CNTN5 CASZ1 VEZF1 NEUROD6
OTX2 PYY ROM1 SEMA3D NTNG2 RXRG ARMS2 GSTA4 CCKBR RGS21 CA14 AGRP OPN1LW ERP44 TBXT CHCHD10 NPY2R TACR3 TOMM20 NCBP2 LEFTY2 RGS8 RGS17 RGS20 PNKD
DAG1 RGS11 GUCY2D NTF3 SYP RGS18 RGS12 CALCA SEMA3C CHRM1 KPNB1 HRH2 RGS10 RGS6 GABRA1

Gene list: Telodendria
Link: http://amigo.geneontology.org/amigo/term/GO:0120208
